# ventral midline development (GO:0007418)

Organism: Danio rerio
Source: FishEnrichr library GO Biological Process GeneRIF
Set type: genes linked to the term through PubMed papers that mention both

Genes (16):
- bmp4 (bone morphogenetic protein 4)
- zmiz2 (zinc finger, MIZ-type containing 2)
- lamb1a (laminin subunit beta 1a)
- vangl2 (VANGL planar cell polarity protein 2)
- zic1 (zic family member 1 (odd-paired homolog, Drosophila))
- foxa2 (forkhead box A2)
- pcdh19 (protocadherin 19)
- igf2a (insulin like growth factor 2a)
- scrib (scribble planar cell polarity protein)
- disp1 (dispatched RND transporter family member 1)
- shha (sonic hedgehog signaling molecule a)
- foxa3 (forkhead box A3)
- fzd3a (frizzled class receptor 3a)
- gna13b (G protein subunit alpha 13b)
- s1pr2 (sphingosine-1-phosphate receptor 2)
- pax6a (paired box 6a)
